Organism: Homo sapiens
Source: Gene Ontology annotations
Aspect: molecular function
Evidence codes: EXP inferred from experiment; IBA biological aspect of ancestor; IEA electronic annotation

Genes annotated directly (2):
- FDPS: enables, EXP PMID:16684881; IEA; IBA
- GGPS1: enables, IEA

GO term: (2E,6E)-farnesyl diphosphate synthase activity
Catalysis of the reaction: (2E)-geranyl diphosphate + isopentenyl diphosphate = (2E,6E)-farnesyl diphosphate + diphosphate.
Identifier: GO:0004337
Synonyms: farnesyl diphosphate synthase activity; farnesyl pyrophosphate synthetase activity; farnesyl-diphosphate synthase activity; geranyltranstransferase activity
Parent terms: is a prenyl diphosphate synthase activity
